Signature: Colon_Scian08_31genes_CellCyle
Species: Homo sapiens
Database: GeneSigDB
Description: Table 1 A selection of genes common to p53 and p73b responses associated with cell cycle A negative fold change indicates repression while a positive fold change indicates induction.
Tissue: Colon
Study organism: Human
Platform: affy_HG-U95Av2
Source paper: PMID 17982488, Table11

Genes (31):
AURKA CCNA2 CCNB1 CCNF CDC20 CDC25B CDC25C CDK2 CDKN1A CDKN3 CKS2 DTYMK G0S2 GAS2L1 GTSE1 HRAS JAG2 KIF22 KIF23 LTBP2 MAPRE2 MCM6 MCM7 MYC NEDD9
RAN SEPTIN9 SFN TP53 TPX2 UBE2C
